Organism: Homo sapiens
Source: ChEA3 tissue library, adipose
Content: genes co-expressed with the factor in samples of this tissue

Co-expressed genes (300):
MED7 DNAJC8 TTC1 GLOD4 MOCS2 PPCS EBAG9 PLPBP SRP9 PSMC6 RPP30 EAPP PSMC1 PSMA3 COA5 TMEM126B HARS2 PPP6C PAIP1 NGDN POLR3F NDUFA5 GNPAT VPS29 PARL
MTERF2 EMC2 CCDC121 DORIP1 ACTR6 CEBPG BCAS2 MGST1 OCIAD1 PIGC PLEKHF2 LDHB MIS12 ABHD3 TSN AK6 ANKRD49 ETFRF1 RTRAF KRCC1 ZBTB14 COMMD10 CMPK1 FANCL MEAF6
SNRNP27 HPF1 PSMB1 CGRRF1 NXT2 PEX2 PPP2R3C SBDS DCTN6 MRFAP1L1 ZSCAN9 RNF14 PSME3IP1 VDAC3 FRG1 RMDN1 GOLGA7 ANAPC16 CHMP5 TTC32 STX8 METTL18 SLC35A1 THOC7 SNX5
HMGN3 POLR2K NUP54 MRPS14 VAMP3 LRRC39 SAP18 EIF2B1 VTI1B BCAP29 UBA2 FBXO3 PON2 FBXO4 ZFAND1 ATPSCKMT BUD13 BORCS7 HSDL1 SUB1 COMMD3 KBTBD3 AKAP7 ANKRD46 XPA
VPS45 CD58 C2orf76 RCBTB2 COPS5 TMEM230 FAIM C11orf58 ANXA7 SDHD RP11-673C5.1 LRRIQ3 IST1 TAF9B UBA3 ARLN MFSD8 PSMA4 SMIM30 THAP12 BRF2 SEPHS1 ANAPC13 ERMARD MKKS
SKP1 SACM1L MOAP1 LAMTOR3 RNFT1 METTL5 ZBED8 UNC50 SSB SKIC8 SUMO1 PCGF6 REEP5 NUDT5 ZNF204P TSPAN6 SLC66A3 BRK1 RWDD3 CLDND1 ORMDL1 PJVK ODR4 RNF141 UFSP2
C1GALT1C1L SCP2 MIMS2 SLU7 AMZ2 UGP2 NIPSNAP2 RPL22 RP4-756H11.5 SETD3 EIF2B5 RBIS CTC-559E9.6 WBP4 NCBP2 TRMT13 PABIR1 MTCP1 RABL3 PSMD4 CHMP2B RNF13 PFDN1 ZFAND6 NUDT12
ABRAXAS2 ZCCHC10 BTF3 EEF1AKMT2 SRSF8 URI1 RAD17 CHURC1 MORF4L1 ABCA11P SEPSECS MGST2 OARD1 TRAPPC13 AP1S2 CGGBP1 CREBL2 FUNDC2 PSMA1 RP11-111K18.1 CAPZA2 RNF146 STX12 TMEM254 ZNF540
ACYP1 UPF3B EXOSC9 ARL6IP5 RPA2 CRYGS ZNF181 SVBP C4orf33 DAP3 SPCS2 RFXAP TSNAX TSPAN3 CRBN RBM22 GMPR2 POLR3GL LYSET FASTKD3 IMMP2L HTATSF1 MTIF3 GPN3 RBM3
TTC33 TMEM50B GNG11 GIMAP7 OSTM1 FPGT RWDD1 ATP5PO UBR7 SLC46A3 CNOT8 LYPLAL1 OPTN FEZ2 ZNF449 TMEM242 H2AZ2 DDX1 SUCLG1 ZDHHC6 VAMP7 DEMA1 COPS4 LMBRD1 SLC25A26
SMIM7 CBR4 NR2C1 ST13 PMPCB PSMG2 SYPL1 MRPS25 BTC CDC16 BLVRA RIDA CD46 PHF10 ARL6IP1 C1D CCDC25 CDNF METTL14 ADH5 PCMT1 GTF3A NUDT15 ZNF691 SNX16
ERCC5 ZCRB1 CSTA SRI FUNDC1 DSN1 FAM120AOS CCDC178 ISCA1 LBR TAF7 ZNF706 LPAR6 ARHGAP42 GPR160 DIPK1A HDHD2 IFT52 PSMD13 IQCB1 TMBIM4 USPL1 FAM47E-STBD1 SAXO6 TRIM60P18

Transcription factor: ZSCAN16 (zinc finger and SCAN domain containing 16)
